Organism: Mus musculus
Source: TFLink, small-scale evidence

Targets (1):
- Mmp3 (matrix metallopeptidase 3): inferred by curator [TRRUST]; PMID 29087512, 10995766

Transcription factor: Tcf20 (transcription factor 20)
